Disease: Multiple prenatal fractures
Species: Homo sapiens
Database: DisGeNET, all sources
UMLS: C1853171
Class: Finding

Score 0.1 to 0.3 (15):
- ACTA1 (actin alpha 1, skeletal muscle)
- COL1A1 (collagen type I alpha 1 chain)
- COL1A2 (collagen type I alpha 2 chain)
- LBR (lamin B receptor)
- NEB (nebulin)
- PPIB (peptidylprolyl isomerase B)
- TPM3 (tropomyosin 3)
- TRIP4 (thyroid hormone receptor interactor 4)
- KLHL41 (kelch like family member 41)
- CRTAP (cartilage associated protein)
- ASCC1 (activating signal cointegrator 1 complex subunit 1)
- LMOD3 (leiomodin 3)
- P3H1 (prolyl 3-hydroxylase 1)
- KLHL40 (kelch like family member 40)
- TAPT1 (transmembrane anterior posterior transformation 1)
